Organism: Drosophila melanogaster
Source: Gene Ontology annotations
Aspect: cellular component
Evidence codes: IPI physical interaction

Genes annotated directly (3):
- didum: part of, IPI with Cam PMID:15178316; IPI with Mlc-c PMID:16917818
- Cam (Calmodulin): part of, IPI with didum PMID:15178316
- Mlc-c: part of, IPI with didum PMID:16917818

GO term: myosin V complex
A myosin complex containing a dimer of class V myosin heavy chains and associated light chains; involved in intracellular transport. Myosin V is a dimeric molecule consisting of conserved motor domains followed by 6 IQ motifs which bind specific light chains and calmodulin. The tail domain is important for cellular localization and cargo binding and can be divided into an alpha-helical coiled coil region and a C-terminal globular region.
Identifier: GO:0031475
Parent terms: is a unconventional myosin complex
